# Mouse Motor Cortex-cluster-Vip+ Mybpc1+ GABAergic Neuron 2

Organism: Mus musculus
Source: Enrichr library Azimuth 2023
Set type: marker genes of a cell type
Resource: https://azimuth.hubmapconsortium.org/

Genes (9):
Synpr, Slc7a15, Mybpc1, Limch1, Vip, Itih5, Col15a1, Cacna1a, Adarb2
